# positive regulation of interleukin-4 production

Organism: Homo sapiens
Source: Gene Ontology annotations
Aspect: biological process
Evidence codes: IDA direct assay; IEA electronic annotation; IMP mutant phenotype; ISS sequence or structural similarity; NAS non-traceable author statement

Any process that activates or increases the frequency, rate, or extent of interleukin-4 production.

Genes annotated directly (19):
- CD28 (CD28 molecule): involved in, IDA PMID:8617933
- CD40LG (CD40 ligand): involved in, IDA PMID:8617933
- CD86 (CD86 molecule): involved in, NAS PMID:9915850
- CLECL1 (C-type lectin like 1): involved in, IDA PMID:12421943
- GATA3 (GATA binding protein 3): involved in, ISS
- HAVCR2 (hepatitis A virus cellular receptor 2): involved in, IMP PMID:25578313
- HLA-E (major histocompatibility complex, class I, E): involved in, IDA PMID:25631937
- IL19 (interleukin 19): involved in, NAS PMID:16365913
- IL1RAP (interleukin 1 receptor accessory protein): involved in, IEA
- IL20RA (interleukin 20 receptor subunit alpha): involved in, NAS PMID:16365913
- IL20RB (interleukin 20 receptor subunit beta): involved in, NAS PMID:16365913
- IL33 (interleukin 33): involved in, IEA
- IRF4 (interferon regulatory factor 4): involved in, IDA PMID:12374808
- LGALS9 (galectin 9): involved in, IDA (occurs in peripheral blood mononuclear cell) PMID:20209097; IMP PMID:25578313
- NLRP3 (NLR family pyrin domain containing 3): involved in, ISS
- RARA (retinoic acid receptor alpha): involved in, IDA PMID:18416830
- SLC7A5 (solute carrier family 7 member 5): acts upstream of, IMP (occurs in T cell) PMID:24038088
- TNFSF4 (TNF superfamily member 4): involved in, IDA PMID:18501882
- ZP3 (zona pellucida glycoprotein 3): involved in, ISS

Genes annotated directly: involved in, ISS; IEA (5):
CEBPB, FCER1G, PRKCQ, PRKCZ, SYK

Complexes and other annotated entities (1):
- Interleukin-19 receptor-ligand complex: involved in, NAS PMID:16365913

Identifier: GO:0032753
Synonyms: positive regulation of IL-4 production; up regulation of interleukin-4 production; up-regulation of interleukin-4 production; upregulation of interleukin-4 production
Parent terms: is a positive regulation of cytokine production; is a regulation of interleukin-4 production
Regulates: positively regulates interleukin-4 production
